trabecular meshwork development
Rattus norvegicus, Gene Ontology annotations

The progression of the trabecular meshwork over time, from its formation to the mature structure. The trabecular meshwork is a fenestrated endothelial-like tissue situated at the intersection of the cornea and the iris. The trabecular meshwork provides drainage for the aqueous humor.

Identifier: GO:0002930
Parent terms: is a tissue development; is a animal gross anatomical part developmental process; part of camera-type eye development
Aspect: biological process
Evidence codes: IEA electronic annotation; ISO sequence orthology; ISS sequence or structural similarity

Genes annotated directly (3):
- Cyp1b1 (cytochrome P450, family 1, subfamily b, polypeptide 1): involved in, ISS; ISO
- Foxe3 (forkhead box E3): involved in, IEA; ISO; ISS PMID:17064680
- Lmx1b (LIM homeobox transcription factor 1 beta): acts upstream of or within, ISO
